# ZBTB25 (zinc finger and BTB domain containing 25)

Organism: Homo sapiens
Source: ChEA3 tissue library, liver
Content: genes co-expressed with the factor in samples of this tissue

Co-expressed genes (300):
RPS6KA5, ZBTB8B, SLC35E3, RP11-307A17.2, ZNF506, SAG, ZBTB8A, ZNF554, ORC4, RPS20P22, NANOG, FBXL20, RSKR, ZNF793, NEK5, ZNF26, NPFFR1, C4orf36, DRAXIN, RASEF, GABPB2, L2HGDH, AC073065.3, ELOCP33, ANKRD30B,
MORN3, MRPS17P1, RP11-586D19.1, TBC1D8B, PDZD2, AC017081.1, AC017081.3, AGO3, ESR2, GK5, ZNF556, ZNF101, SYNE2, TCEANC2, PHC3, RP5-1000K24.2, ZNF264, HELB, ATXN3, RP11-111M22.2, ZNF562, HNRNPA1P54, TMEM212, ACBD7, FAM221A,
ZNF527, LRRC57, RP11-10O17.1, ZNF8, ODF2L, MTO1, CCDC122, ZNF713, NEDD4, GSG1, KLHL33, SLC24A4, PCBD2, EYS, ZNF397, ZNF595, CYP4Z2P, ASTN2, GLRA3, POLR2J3, SLC9A4, LRRTM4, FAM227A, ZNF791, SPDYE16,
RP11-648O15.1, TRMT10B, ZNF347, RP11-124D2.7, SHISA9, SLC60A2, TMEM236, KIR3DX1, CRLF3, GYG2P1, XKR9, KPNA5, LMX1B, WDPCP, SFT2D2, ATP9B, SMAD2, LDHAL6CP, IZUMO2, ASB3, CAP2P1, RP11-153M7.3, FTO, OPHN1, POTEI,
SIDT1, SLC52A1, SULT1B1, WDR31, GPALPP1, ASB18, LA16C-431H6.6, ACOT11, TMEM182, PARP15, LRRC74B, CFAP54, MCF2L2, GNRHR2, LINC03042, MGAT4C, CYSLTR1, AP4S1, IRGM, SSH2, FGF7P1, AL023875.1, FSIP2, CYB5R5, GRAMD4P3,
FAM241A, ZNF99, OR7D2, MIPOL1, ADAMTSL3, RP11-346M5.1, ELAPOR1, ZNF91, ZNF70, TPO, TFAP2A, FRK, IKBKB, ZNF829, SPC25, ZNF552, HTN1, METTL2B, KCNC4, AC073333.1, TMEM63C, RP11-402K9.1, HYKK, ZNF891, ZNF383,
YWHAQP5, USP8, CCDC125, TMEM116, ZNF483, ZC3H11D, SPDEF, LDHBP1, AC004813.1, CFAP251, ZNF519, NOS1, ZNF766, CHST12, RP11-570L14.1, AC110926.4, TCF23, BRWD1, ZNF492, CYP4F8, AL136097.1, HINFP, ZSCAN30, ALDH3B2, KAT6A,
AL023806.1, RP11-184J23.2, C2orf81, AKAP5, CDK12, LCLAT1, PHF12, ZNF814, ZNF382, PEX26, CPLANE1, STAG3L3, BCAS4, NSRP1, DISP2, KRT18P47, KB-1980E6.2, POTEKP, PABIR3, RP11-483E23.2, ANKRD30A, PCDHGB8P, RPAP2, RP11-578F21.4, MMACHC,
DLEU1, NXPH1, LRRD1, RBM22P2, NOPCHAP1, CLN5, PATJ, XPNPEP3, CATSPER2, TMEM45A, HERC2P8, AF111168.1, OLA1P3, ZNF440, TOGARAM2, CHST6, HLA-V, TSSC2, TERB1, PKNOX2, MRPL42, MTRFR, CTD-2245F17.3, HERC2P5, ZC3H12D,
ZNF431, GOSR1, ZNF774, POU5F2, RAB6C, MYT1L, PIAS2, LLNLR-304A6.2, NUFIP2, SPATA31G1, ZNF665, ATP1A4, AC012513.4, HLA-DQA1, FRMPD3, NIBAN3, ERBB2, RP11-44D5.1, TNRC6B, RP11-229P13.2, RP11-2G17.1, INPP5B, MYO18A, ZNF726, SCRG1,
RP11-455G16.1, AL049794.1, CACNA1D, RP11-169L17.3, MLLT6, ZNF652, PDZD7, P2RX5-TAX1BP3, ATP10B, RP11-124L9.1, AP006285.1, AP006285.2, TSPAN10, NUP155, MAPKAPK5, GTF2IRD2, RP11-82O19.2, DNAL1, PLEKHD1, MUC6, LINC02898, NMNAT1, SCAI, ZNF844, REXO1L1P,
CTD-2521M24.4, ZNF490, CCNB3P1, ZNF716, NHLRC2, MTCO1P25, PCDHA4, POU5F1B, MTND4P30, RP11-560O20.1, CFLAR, CNR2, AC007040.11, ZNF587, YIPF4, GOLGA8F, SUZ12P1, THAP6, PROCA1, AC016712.1, ZC3H14, PDE12, ZNF546, RP5-961K14.2, PIGL
